Organism: Schizosaccharomyces pombe
Source: Gene Ontology annotations
Aspect: biological process
Evidence codes: IBA biological aspect of ancestor

Genes annotated directly (2):
- nup60 (nucleoporin Nup60): involved in, IBA
- SPOM_SPAC458.02C (mRNP complex protein): involved in, IBA

GO term: intracellular mRNA localization
Any process in which mRNA is transported to, or maintained in, a specific location within the cell.
Identifier: GO:0008298
Synonyms: establishment and maintenance of intracellular RNA localization; intracellular mRNA localisation; mRNA localization, intracellular
Parent terms: is a RNA localization
